GO term: polyubiquitin modification-dependent protein binding
Species: Homo sapiens
Database: Gene Ontology annotations
Description: Binding to a protein upon poly-ubiquitination of the target protein.
Identifier: GO:0031593
Parent terms: is a modification-dependent protein binding
Child terms with annotated genes: K48-linked polyubiquitin modification-dependent protein binding (10); K63-linked polyubiquitin modification-dependent protein binding (23); K11-linked polyubiquitin modification-dependent protein binding (1); K6-linked polyubiquitin modification-dependent protein binding (2)
Aspect: molecular function
Evidence codes: IBA biological aspect of ancestor; IDA direct assay; IEA electronic annotation; IPI physical interaction; ISO sequence orthology; ISS sequence or structural similarity; NAS non-traceable author statement

Genes annotated directly (29):
- ABRAXAS1 (abraxas 1, BRCA1 A complex subunit): enables, IDA PMID:19261749; IBA
- ABRAXAS2 (abraxas 2, BRISC complex subunit): enables, IDA PMID:19261749; IBA
- AGAP3 (ArfGAP with GTPase domain, ankyrin repeat and PH domain 3): enables, ISO
- AGL (amylo-alpha-1,6-glucosidase and 4-alpha-glucanotransferase): enables, IEA
- BABAM2 (BRISC and BRCA1 A complex member 2): enables, IDA PMID:19261749
- BAG6 (BAG cochaperone 6): enables, ISS; IBA; IEA
- BRCC3 (BRCA1/BRCA2-containing complex subunit 3): enables, IDA PMID:19261749
- DNAJB2 (DnaJ heat shock protein family (Hsp40) member B2): enables, IDA PMID:15936278; IDA PMID:21625540
- DZIP3 (DAZ interacting zinc finger protein 3): enables, IDA PMID:12538761; IBA
- EPS15 (epidermal growth factor receptor pathway substrate 15): enables, IDA PMID:24768539
- FAAP20 (FA core complex associated protein 20): enables, IDA PMID:22396592
- HDAC6 (histone deacetylase 6): enables, IDA PMID:14675537
- IKBKG (inhibitor of nuclear factor kappa B kinase regulatory subunit gamma): enables, IDA (part of defense response to bacterium; part of positive regulation of canonical NF-kappaB signal transduction) PMID:27777308; IDA (part of positive regulation of canonical NF-kappaB signal transduction; directly positively regulates IkappaB kinase activity) PMID:27777308
- OPTN (optineurin): enables, IDA PMID:21617041
- RAD18 (RAD18 E3 ubiquitin protein ligase): enables, IDA PMID:22742833
- RAD23A (RAD23 nucleotide excision repair protein A): enables, IDA PMID:12643283; IBA; IEA
- RAD23B (RAD23 nucleotide excision repair protein B): enables, IDA PMID:19435460; IBA; IEA
- SHARPIN (SHANK associated RH domain interactor): enables, IDA PMID:21455173; IDA PMID:21455181
- TNIP2 (TNFAIP3 interacting protein 2): enables, IDA PMID:18212736
- TNIP3 (TNFAIP3 interacting protein 3): enables, IDA PMID:18212736
- TOM1 (target of myb1 membrane trafficking protein): enables, IDA PMID:14563850; IDA PMID:15047686
- UBAC1 (UBA domain containing 1): enables, IDA PMID:16227581
- UBQLN1 (ubiquilin 1): enables, IDA PMID:15147878; IBA
- UBQLN4 (ubiquilin 4): enables, IDA PMID:15280365; IPI with DESI1 PMID:29666234; IDA PMID:30612738; IBA
- UBXN1 (UBX domain protein 1): enables, IDA PMID:15362974
- VCP (valosin containing protein): enables, IDA PMID:11483959; IBA; IEA
- ZFAND2B (zinc finger AN1-type containing 2B): enables, IEA
- ZFAND6 (zinc finger AN1-type containing 6): enables, ISS; IBA; IEA
- ZRANB1 (zinc finger RANBP2-type containing 1): enables, IDA PMID:25752573; IDA PMID:25752577

Genes annotated directly: enables, IBA (8):
AFG2B, NPLOC4, PSMD4, UBL7, UBQLN2, UBQLN3, UBQLNL, UFD1

Complexes and other annotated entities (5):
- VCP-FAF1 AAA ATPase complex: enables, NAS PMID:21645854
- VCP-NPL4-UFD1-FAF2 AAA ATPase complex: enables, NAS PMID:28819009
- VCP-NPL4-UFD1-UBXN7 AAA ATPase complex: enables, NAS PMID:39329031
- VCP-NPL4-UFD1-FAF1 AAA ATPase complex: enables, NAS PMID:28819009
- VCP-NPL4-UFD1-UBXN1 AAA ATPase complex: enables, NAS PMID:33712450

Further genes annotated to more specific terms (19):
ZBTB1, SQSTM1, UIMC1, RNF169, PARP10, RNF168, IKBKE, ASCC2, ATRIP, RNF31, PRPF8, ZRANB3, MINDY2, MINDY1, WDR81, TAB3, TAB2, SPRTN, OTUD7B
